hypomyelinating leukodystrophy 25
Xenopus tropicalis, Alliance of Genome Resources disease annotations

A hypomyelinating leukodystrophy characterized by horizontal nystagmus, hypotonia, and global developmental delay apparent soon after birth or in infancy. that has material basis in heterozygous mutation in the TMEM163 gene on chromosome 2q21.

Identifier: DOID:0070401
Synonyms: HLD25
Parent terms: is a autosomal dominant disease; is a hypomyelinating leukodystrophy
Evidence codes: IEA electronic annotation

Associated genes (1):
- tmem163 (transmembrane protein 163): implicated via orthology, IEA based on TMEM163 (Hsa)
